Organism: Homo sapiens
Source: ChEA3 tissue library, prostate
Content: genes co-expressed with the factor in samples of this tissue

Co-expressed genes (300):
NEFL PSMD4P1 NEU2 PRSS3 LPAR1 CNTNAP3P2 SULF2 TMEM200C PPARG P2RY2 IQCJ SYT16 SHISA3 RNF182 PLPPR5 TMEM156 DNAJC9 RP11-396M11.1 TNNT1 COL13A1 FZD8 RP11-275A14.1 GRPR ARB2BP NRP1
MPRIP RP11-281P11.1 APOBEC3C KRT37 H2AC8 MAP4K4 RP4-673D20.4 RP11-373A6.1 PPEF2 CCNJL KLHL5 H1-3 RP4-742C19.12 SLCO4A1 H2BC14 ANXA7 CLMP IL37 H2AC14 RPE65 STX10 TMEM158 VCL HEY1 THOC3
DCBLD2 CNTNAP3 FBN2 RPSAP52 HS3ST3A1 RIN2 MNAT1 CAMK2G H2BC8 COTL1 HOMER3 LA16C-13E4.3 FAM131B PLS3 CDCA4 RAI14 TRHDE DNAAF3 CHST7 H3C7 CREG2 RIOX1 HCG4P5 CYRIB EPHA2
KRTAP4-9 DRAP1 SLX1A SIRPA RP11-441M10.1 SPHK1 PRPF31 ABLIM3 VEGFC POLR3A SPRED1 TEAD2 SUMO3 FST ADO DPF3 FOXC2 SERPINB7 PAX6 BNIP3P4 MB21D2 CTB-159G17.4 FJX1 CDCP1 H2BC9
HOXA9 SOX21 TRMT1 EXT1 EIF4A1P12 RAC1P2 PRNP PDE1C SEC24C CDH11 CEP170 PLP2 SLC1A3 H2AC20 GPR153 RIN1 FUT8 RBM17P2 EPB41L3 ADAM19 DUSP4 NSFL1C ELAVL2 RGS19 CTD-2135J3.4
IGFBP6 H4C11 AC012501.3 MSANTD3 NFU1P2 NTSR1 ZNF185 PARD3 BCAR3 SLC9A3 C5orf46 SIRPB3P AC004556.1 SLC4A11 GPR39 LGALS1 SLC35F2 SNAPC1 RP11-253M7.3 MORF4L2P1 MMP14 RPL26P3 WNT7A CHML TNNI3
RASL11A NGEF CDKN2B NOG CDKN3 MET POFUT4 ADK H3C1 IL18 NRBF2 EML2 HK1 LHB PPP6R1 ATG16L1 LTBP1 UGT1A6 KLK5 H2AC7 RP11-545J16.1 AP3M1 CLIP2 H3C3 EFNB1
TWF2 CRABP2 MYH15 EVA1A RAP2A ITGB1 ITGA3 AJUBA PCDHA12 H3C15 H3C14 POLR3G SLC25A43 FSCN1 ETV5 FXYD2 BOP1 SYT9 S1PR5 NOP56P2 H2AC4 SLC20A1 H3C4 TENM4 BMAL2
GPRC5C MAF1 SH3TC2 H2AC21 LRATD2 ANXA10 CTB-60B18.23 PTDSS1 UHRF1 CCNY VSTM5 OPRL1 PHLDA1 IGF2BP3 NOTCH1 CTD-2116N17.1 C2CD2 KRT19 TENM3 B3GALNT1 CTD-2302E22.5 ATP13A5 KRT81 H2BC17 EHD4
PHB1 UBASH3B GRN NES NAGS HOXD11 CENPB ARL4D H2BC13 IGKV1OR-3 ZNF503 ECD INHBB KRTAP10-11 TMSB4XP6 SEMA7A CDC27 FAM27B CDH2 TNFRSF12A SPAG9 AC005086.3 IFITM10 NXT1 BOD1
POLD1 CARD19 PPP1R9B RP1-169K13.3 MAPKAPK3 GSDMD UBTD1 ASAH2B COMMD3-BMI1 PCDHAC1 RASSF8 PYGL FOXA2 DUSP6 BNIP3P3 CGB7 TRIM9 GALNT6 ZNF71 ARHGEF28 TMEM74 PRCD KIAA1549L KAT6B SEMA3A
H2BC11 CORO6 FBXO2 GPR68 SCRN1 ZNF579 CHADL PLEK2 SMURF2 ARHGAP29 TFPI2 RP11-736N17.9 TBC1D2 P4HA2 FMN2 TRIM7 H2AC17 S100A16 H2AC11 H4C5 SAR1A KRTAP10-12 ALDH3A1 CALB1 RP11-589B3.7

Transcription factor: FOXL1 (forkhead box L1)
